Paraparesis
Homo sapiens, Harmonizome dataset DisGeNET Gene-Phenotype Associations

Weakness or partial paralysis in the lower limbs. (Human Phenotype Ontology, HP_0002385)

Link: https://www.disgenet.org/browser/0/1/0/C0221166
Set type: phenotype
Association: gene-phenotype associations curated from genetic association studies
Measurement: genetic association by data aggregation from genome-wide association and other genetic association studies

Genes (30):
ABCD1, ATF7IP, ATP13A2, C9orf72, CD6, CHCHD10, CLTC, CNTN3, CYP27A1, FUS, GJA1, GJB1, HERC2, HMBS, HMOX1, HSPD1, MPZ, MTHFR, MTX1, NF1, PRPS1, SLC19A3, SP110, SPAST, SQSTM1,
TARDBP, TBK1, THBS1, TNFRSF11A, VCP
